Gene list: Noonan syndrome with multiple lentigines ORPHA:500
Species: Homo sapiens
Database: Enrichr library Orphanet Augmented 2021
Set type: genes associated with a disease
Resource: http://www.orphadata.org/

Genes (103):
AFF4, AHCTF1, AKAP11, ALMS1, ANKRD17, APC, ASH1L, ATG2B, BIRC6, BLTP1, BLTP3B, BRAF, BTAF1, CDK13, CEP192, CEP350, CLASP1, CLASP2, DDX6, DICER1, DIP2B, DMXL1, DYRK1A, EPC2, ERCC6L2,
HAPSTR1, HECTD1, HELZ, HERC1, ICE1, KDM3B, KIDINS220, KLHL11, KLHL15, KMT2C, LATS1, LTN1, MED13, MED13L, MGA, MIB1, MKLN1, MON2, MYSM1, NCOA2, NR2C2, NUFIP2, NUP153, PANK3, PARGP1,
PCNX1, PDS5A, PHF3, PIKFYVE, PPP6R3, PTAR1, PTPN11, PUM2, RAF1, RALGAPB, RANBP2, RBM12B, RC3H2, RIF1, RLF, RLIM, RNF169, SCAF8, SENP6, SETD2, SMG1, SP3, STAG1, STRN, TAF1,
TAOK1, TASOR2, TNKS, TNKS2, TOP2B, TRAPPC8, TRIP12, UBN2, UBR1, UBR3, UBR5, UBXN7, USP24, USP32, USP34, USP37, USP9X, VPS13A, WNK1, XPO4, YTHDC2, ZC3H11A, ZDHHC17, ZKSCAN8, ZNF510,
ZNF776, ZNF81, ZRANB1
